Compound: PD 169316
Species: Homo sapiens
Database: DSigDB
Evidence: ChEMBL activity

Targets (11):
- CYP3A4 (cytochrome P450 family 3 subfamily A member 4): Potency 158.5 nM
- EHMT2 (euchromatic histone lysine methyltransferase 2): Potency 35481.3 nM
- THPO (thrombopoietin): Potency 12589.3 nM
- CBX1 (chromobox 1): Potency 31622.8 nM
- GMNN (geminin DNA replication inhibitor): Potency 12589.3 nM
- NPSR1 (neuropeptide S receptor 1): Potency 7943.3 nM
- RIPK2 (receptor interacting serine/threonine kinase 2)
- MPHOSPH8 (M-phase phosphoprotein 8): Potency 22387.2 nM
- NFE2L2 (NFE2 like bZIP transcription factor 2): Potency 16360.1 nM
- MAPK1 (mitogen-activated protein kinase 1): Potency 19952.6 nM
- MAPT (microtubule associated protein tau): Potency 14125.4 nM; Potency 19952.6 nM
